# Stevens-Johnson Syndrome Toxic Epidermal Necrolysis Spectrum

Organism: Homo sapiens
Source: DisGeNET, all sources
Class: Disease or Syndrome

Score 0.3 or more (29):
- HLA-B (major histocompatibility complex, class I, B)
- HLA-A (major histocompatibility complex, class I, A)
- PTGER3 (prostaglandin E receptor 3)
- PARP1 (poly(ADP-ribose) polymerase 1)
- ALB (albumin)
- CAV1 (caveolin 1)
- CSF3 (colony stimulating factor 3)
- CTNNB1 (catenin beta 1)
- EP300 (EP300 lysine acetyltransferase)
- HLA-C (major histocompatibility complex, class I, C)
- IFNA2 (interferon alpha 2)
- IFNG (interferon gamma)
- MIF (macrophage migration inhibitory factor)
- NEDD4 (NEDD4 E3 ubiquitin protein ligase)
- NOS2 (nitric oxide synthase 2)
- NUCB1 (nucleobindin 1)
- PML (PML nuclear body scaffold)
- PSMC5 (proteasome 26S subunit, ATPase 5)
- PTGIS (prostaglandin I2 synthase)
- RB1 (RB transcriptional corepressor 1)
- VCP (valosin containing protein)
- CUL4A (cullin 4A)
- CUL1 (cullin 1)
- ELMO1 (engulfment and cell motility 1)
- RBX1 (ring-box 1)
- CELF2 (CUGBP Elav-like family member 2)
- COPS5 (COP9 signalosome subunit 5)
- FBXO6 (F-box protein 6)
- DERL1 (derlin 1)

Score 0.1 to 0.3 (2):
- NFKBIZ (NFKB inhibitor zeta)
- HSPG2 (heparan sulfate proteoglycan 2)

Score below 0.1, mostly text-mined (19):
- TNF (tumor necrosis factor)
- AKR1B1 (aldo-keto reductase family 1 member B)
- CRK (CRK proto-oncogene, adaptor protein)
- MAPK14 (mitogen-activated protein kinase 14)
- FDXR (ferredoxin reductase)
- IL15 (interleukin 15)
- IL17A (interleukin 17A)
- MAPK1 (mitogen-activated protein kinase 1)
- PTGS2 (prostaglandin-endoperoxide synthase 2)
- CCL17 (C-C motif chemokine ligand 17)
- CCL22 (C-C motif chemokine ligand 22)
- BAG6 (BAG cochaperone 6)
- AIMP2 (aminoacyl tRNA synthetase complex interacting multifunctional protein 2)
- GRAP2 (GRB2 related adaptor protein 2)
- IKZF1 (IKAROS family zinc finger 1)
- AHSA1 (activator of HSP90 ATPase activity 1)
- CCL27 (C-C motif chemokine ligand 27)
- RNF19A (ring finger protein 19A, RBR E3 ubiquitin protein ligase)
- POLDIP2 (DNA polymerase delta interacting protein 2)

UMLS: C3658302
